# Chromosome 3

Organism: Rattus norvegicus
Source: miEAA, miRBase Chromosomes precursor

microRNAs (21):
rno-mir-103-2 rno-mir-10b rno-mir-124-3 rno-mir-126a rno-mir-126b rno-mir-129-2 rno-mir-130a rno-mir-147 rno-mir-181a-2 rno-mir-181b-2 rno-mir-1b rno-mir-219a-2 rno-mir-219b rno-mir-296 rno-mir-298 rno-mir-3590 rno-mir-499 rno-mir-6216 rno-mir-6334 rno-mir-674 rno-mir-7578
